trimethylamine receptor activity
Mus musculus, Gene Ontology annotations

Combining with the biogenic amine trimethylamine to initiate a change in cell activity.

Identifier: GO:1990081
Parent terms: is a trace-amine receptor activity
Aspect: molecular function
Evidence codes: IDA direct assay; IEA electronic annotation; IMP mutant phenotype; ISO sequence orthology

Genes annotated directly (1):
- Taar5 (trace amine-associated receptor 5): enables, IDA PMID:16878137; IDA PMID:23177478; IMP PMID:30038239; IEA; 1 more
